Organism: Homo sapiens
Source: ChEA3 tissue library, adipose
Content: genes co-expressed with the factor in samples of this tissue

Co-expressed genes (300):
B4GALNT4, NPW, C1QL1, LAPTM4B, HCN2, ROR2, DLL3, TMEM98, FBXL16, RP13-608F4.5, SCG2, LYPD6, CTXN1, CPA4, TENT5B, PIK3R2, ERBB2, FNDC10, ARHGAP23, GOT2, GDF1, SOX12, WLS, DKK3, THSD4,
F12, NRSN2, C4A, PDPN, FLRT3, COL4A5, ISL2, CYP21A1P, ITPKA, PANX2, KLHL38, CHST2, MAGED1, SLC12A8, CCDC8, NSMF, RP11-3B12.4, SMO, PLXNB2, MAMSTR, LAMB1, TCEAL3, NID2, DAP, RAVER1,
CPLANE2, TRIM62, ITGA3, G6PD, MGAT4B, VTN, LLGL1, B3GNT9, LHX8, ARL4D, SREBF2, ANGPTL7, CLSTN1, TRIM9, MTSS2, TMEM151A, HAND2, SULT4A1, CHPF, OGDHL, ENDOD1, PHLDA2, BMP1, CD82, CDH3,
DLX1, GALNT2, GRIN3B, PFN2, MSX2, ASPHD1, SLC4A2, TMEM198, CACNG4, DZIP1, CHRNA6, SLC2A12, C4B, DRC11, MATCAP2, RTL8B, POGLUT2, SPATC1L, RHPN2, OBSCN-AS1, GANAB, KNDC1, EPOP, TAF6, GJA1,
BAIAP2, PRR15, NAT14, GPR63, TRAM2, SLC35B2, CCNA1, HOXD13, SPEG, SLC22A17, GATA6, MMP23B, DSC3, CLDN15, DENND2B, NKX2-6, AMH, TOX2, IGF2BP2, MARVELD1, SEMA4B, GPSM1, MPZL1, SALL2, FIBIN,
PAPLN, FZD2, OGN, GOLM1, KCNG2, DLG4, KLF5, PAK4, APBA2, ARMC12, DLK2, ENTREP3, MBOAT7, NCDN, AC018755.16, ICAM5, COL11A1, SUMO2P17, ADRA1B, MFGE8, TTYH3, NT5DC2, CPNE7, CANT1, DYNC2I2,
CHPF2, SLC4A11, SDC4, PLOD3, APLP1, CDC20P1, EMILIN1, ITM2C, SEPTIN8, SSR4P1, SLC39A13, FBLIM1, CDCA7L, COL1A1, PTTG1IP, SLC45A1, TGFBR3L, MDK, DNER, RGS9BP, DDR1, TEAD3, CHST10, BNC1, PRAF2,
COL27A1, ZSCAN1, PYCR1, DLX2, ELK1, SERINC2, CCDC190, PTGDS, COL21A1, SLC4A3, GPC1, SYNGR3, RAB34, CLDN1, IGFBP2, FBXO16, ARNT2, VARS1, FKBP10, P4HB, EPHB6, RAB11FIP3, KCNK1, ODAD2, ADAM9,
UBFD1, SIGMAR1, TM9SF1, TGFB2, BCAR1, ADRA1D, CAD, PCDHA12, P3H4, MEN1, NLGN2, ACTN1, RAMP1, TECPR2, DISP1, RHCE, UBE2Z, SHISA4, CNTN5, ZNRF2P1, GOLGA2P7, RPS2, CDKN2A, KHSRP, ERRFI1,
TMED3, EXTL3, RP11-815J4.7, PCDHGB1, VSTM2L, PI15, LRRC42, MST1, SPATA2, C17orf100, CYP2J2, CTB-50L17.10, HOXA13, FHL2, EZR, NEO1, POFUT2, MAGED2, NKX3-2, MAGED4, PROSER2, ATP1A1, ADAT3, PSD, ZBTB12,
MGARP, IRAK1, PCDHA2, PRKCSH, OBSL1, KCNS1, NALF1, RARB, PHC2, IGF2BP1, SLPI, SALL1, SQLE, SEC61A1, MAGED4B, TP53I11, PDLIM4, DAG1, SULT1E1, SLC9A3, ANTXR1, ARHGEF18, AGRN, MYRF, CBX6,
PCDHB2, PKM, RP4-730K3.3, CACNA1H, ERG28, HPDL, IGFBP4, TCF3, DRC10, ABCC1, PTBP1, CARM1, PRMT5, IGF2BP3, RCC1, SACK1H, PLOD1, ZNF628, SPRN, NID1, NEFH, CHID1, GPR156, SIX2, TMEM255A

Transcription factor: NR2F1 (nuclear receptor subfamily 2 group F member 1)
